Organism: Homo sapiens
Source: Harmonizome dataset DISEASES Text-mining Gene-Disease Association Evidence Scores
Set type: disease
Association: gene-disease associations from automated text-mining of biomedical literature
Measurement: association by text-mining

Genes (26):
- CUL4B (cullin 4B)
- PTGER3 (prostaglandin E receptor 3)
- MMP3 (matrix metallopeptidase 3)
- CCNA2 (cyclin A2)
- TRIM47 (tripartite motif containing 47)
- FBLN5 (fibulin 5)
- MMP1 (matrix metallopeptidase 1)
- LDHAL6B (lactate dehydrogenase A like 6B)
- PTGER4 (prostaglandin E receptor 4)
- MMP9 (matrix metallopeptidase 9)
- PRDX1 (peroxiredoxin 1)
- TLR5 (toll like receptor 5)
- TIMP2 (TIMP metallopeptidase inhibitor 2)
- PLAU (plasminogen activator, urokinase)
- PRDX5 (peroxiredoxin 5)
- IL1B (interleukin 1 beta)
- HSPG2 (heparan sulfate proteoglycan 2)
- CSN1S1 (casein alpha s1)
- S100A4 (S100 calcium binding protein A4)
- CCL11 (C-C motif chemokine ligand 11)
- S100A8 (S100 calcium binding protein A8)
- TIMP1 (TIMP metallopeptidase inhibitor 1)
- MMP2 (matrix metallopeptidase 2)
- MUC5B (mucin 5B, oligomeric mucus/gel-forming)
- GAPDH (glyceraldehyde-3-phosphate dehydrogenase)
- GSTP1 (glutathione S-transferase pi 1)

Gene set: conjunctivochalasis
